Organism: Homo sapiens
Source: Human Phenotype Ontology gene annotations

Genes with this phenotype in their diseases (1):
- WLS (Wnt ligand secretion mediator): Zaki syndrome (OMIM:619648, 2/8)

Further genes annotated to more specific terms (8):
ARID1B, ERF, FIG4, HOXA13, IHH, NOG, SMARCA4, VAC14

Phenotype: Hypoplasia of the phalanges of the toes
Identifier: HP:0010746
Synonyms: Small toe bones
Parent terms: is a Aplasia/Hypoplasia of the phalanges of the toes
Child terms with annotated genes: Short phalanx of hallux (5); Short phalanx of the 5th toe (3)
